regulation of detection of mechanical stimulus involved in sensory perception of touch (GO:1905787)
Caenorhabditis elegans, WormEnrichr library Coexpression Predicted GO Biological Process 2018

Set type: genes predicted for the term from their co-expression with genes already linked to it

Genes (200):
flp-12, lgc-56, ncx-5, abts-3, unc-41, des-2, acr-2, daf-38, cal-4, nlp-14, egl-47, lgc-26, kin-1, rga-6, gcy-18, rimb-1, mec-9, inpp-1, lgc-41, daf-7, mod-1, F21D12.3, mcp-1, nmr-1, unc-2,
srd-28, sad-1, ida-1, gnrr-4, rab-3, tmc-1, acr-23, npr-28, F43C9.2, sng-1, unc-104, ins-6, ser-2, lgc-58, lgc-57, tbc-16, gcy-8, npr-16, mps-1, kin-29, ptl-1, capa-1, unc-122, unc-18, lim-4,
unc-17, lgc-39, scd-2, cpna-4, lgc-46, mec-18, trp-1, trk-1, pde-4, acr-9, unc-58, egl-21, clip-1, cat-1, pdfr-1, daf-37, snt-1, unc-86, ncx-4, deg-3, aex-3, lgc-24, cdka-1, acy-2, cpna-5,
bug-1, mgl-3, sol-1, unc-43, twk-48, snn-1, ZK470.1, cab-1, unc-80, marc-5, unc-77, lgc-36, dop-3, unc-36, Y57G11C.22, bbs-8, npr-27, lite-1, lron-14, pde-1, klu-1, F09G8.5, flp-8, madd-4, osm-5,
rab-37, ubc-17, glr-1, irk-1, dop-2, srh-130, unc-25, gly-12, cle-1, tag-180, aex-2, F26E4.3, mec-7, cha-1, srh-268, gar-2, gar-1, sbt-1, ckr-2, che-11, slo-2, twk-43, gbb-2, acr-14, egl-36,
unc-14, dop-1, cdkl-1, acr-12, twk-17, cup-4, mec-10, syd-1, cho-1, gsa-1, ckk-1, unc-9, amt-3, tyra-2, nca-2, mec-17, dop-5, npr-18, cmk-1, sem-4, che-12, mec-2, unc-13, dat-1, unc-79,
ins-3, cka-2, gcy-32, acy-1, egl-23, npr-26, unc-103, snet-1, lgc-38, plc-1, mec-1, mec-12, rbf-1, unc-8, lgc-12, avr-14, osm-1, kvs-1, jnk-1, egl-2, tig-2, exp-1, srbc-66, tbc-18, tyra-3,
flp-1, glr-5, lgc-4, snt-4, ser-7, glc-3, unc-30, ccb-1, qui-1, sra-12, unc-47, mec-4, mec-3, flp-9, unc-10, rgs-3, npr-3, nlp-1, snt-7, unc-4, tbc-8, ift-139, odr-2, F10E7.9, dhhc-11
